Relations of Homo sapiens GALR1 in curated interaction databases, through Pathway Commons

GALR1 interacts with GAL (HPRD) [PMID 8617199]; H2BC9 (IntAct) [PMID 30021884]; HTR1A (IntAct) [PMID 20171159, 26365466]; PDIA3 (IntAct/BioGRID) [PMID 30021884]; PDZD8 (IntAct) [PMID 26617989]; SNAPC5 (IntAct/BioGRID) [PMID 32296183].